Organism: Bos taurus
Source: Gene Ontology annotations
Aspect: biological process
Evidence codes: IEA electronic annotation

Genes annotated directly (1):
- RILP (Rab interacting lysosomal protein): involved in, IEA

GO term: intralumenal vesicle formation
The invagination of the endosome membrane and resulting formation of a vesicle within the lumen of the endosome.
Identifier: GO:0070676
Synonyms: endosome membrane budding
Parent terms: is a vesicle budding from membrane; is a endosome organization
